Gene list: Lymphoid cells in Pancreas
Species: Homo sapiens
Database: Enrichr library Descartes Cell Types and Tissue 2021
Set type: marker genes of a cell type
Resource: https://descartes.brotmanbaty.org/bbi/human-gene-expression-during-development/

Genes (152):
TRAV4, IFNG, PAX5, CD79B, GPR18, CD40LG, THEMIS, CD3D, LINC00426, GZMH, CACNA1C-AS2, CCL5, CLECL1, TNFRSF13B, ICOS, CD22, RHOH, NCR3, CD79A, CRTAM, LAT, P2RY10, FCRL1, XCL2, UTS2,
IL2RB, BACH2, CCR7, FCRL2, RAG1, VSIG1, TERT, FCRLA, CD72, CD6, CD2, SKAP1, CD3G, PVRIG, FCMR, SH2D1A, LAIR2, XCL1, LCK, AOX3P, LEF1, SHISAL2A, RPS10P14, FOXP3, TRBC2,
AOX2P, PYHIN1, CTSW, PDCD1, CD5, KRT2, FCRL3, CD8B, DENND2D, IGLC2, SIRPG, KRT73, VPREB3, CD96, CD19, KLRF1, LAX1, GNLY, UMODL1, GZMA, IGLL1, SH2D2A, CHI3L2, TRAC, GZMM,
LINC00861, TCL6, TRGC1, TRAV6, GZMK, BLK, IKZF3, IL24, MATK, ZNF215, ERVH48-1, CCL22, SCML4, PRF1, KLRC3, BCL11B, PTPRCAP, BTLA, DGKA, ZAP70, CYMP, KLRC4-KLRK1, CD247, CPA5, OXNAD1,
MIR146A, SEPTIN1, EOMES, ARB2BP, TRAT1, DNTT, LCN6, MS4A1, GPR174, IGHM, FASLG, GPA33, GATA3, TTC16, GPR171, RAG2, IGLC3, TIGIT, CD69, IGHD, VPREB1, IL2RA, TCF7, CST7, ANTXRLP1,
CD160, IGHV1OR15-1, POU2AF1, CD3E, LEF1-AS1, KLRC4, SIT1, TBX21, EPHA1-AS1, KLRB1, KLRK1, IL33R, CCR4, CXorf65, CD27, NKG7, TTC24, CHRM3-AS2, CD8A, TESPA1, TCL1A, ITK, RTP5, PASK, TBC1D10C,
P2RX5, CCR9
